Phenotype: vegetative growth: absent (menadione)
Species: Saccharomyces cerevisiae S288C
Database: Saccharomyces Genome Database phenotype annotations
Parent terms: is a vegetative growth: absent

Genes whose perturbation gives this phenotype (1):
- CPR1 (peptidylprolyl isomerase CPR1): null, classical genetics PMID:17116574
